Gene list: Deletion 1,37Mb - ArrayCGH 8x60k
Species: Homo sapiens
Database: Enrichr library Enrichr Users Contributed Lists 2020
Set type: gene lists contributed by users
Resource: https://maayanlab.cloud/Enrichr

Genes (22):
LAT2, ELN, STX1A, FKBP6, LIMK1, METTL27, VPS37D, RFC2, CLIP2, CLDN4, BAZ1B, BUD23, CLDN3, ABHD11, BCL7B, FZD9, EIF4H, GTF2IRD1, GTF2I, TBL2, DNAJC30, MLXIPL
